myositis
Xenopus laevis, Alliance of Genome Resources disease annotations

A myopathy characterized by muscle inflammation.

Identifier: DOID:633
Synonyms: focal myositides; Focal Myositis; Idiopathic Inflammatory Myopathies; Idiopathic Inflammatory Myopathy; Idiopathic Inflammatory Myositis; Infectious Myositides
Parent terms: is a myopathy; is a Inflammation
Child terms with annotated genes: polymyositis (42); inclusion body myositis (30); fibromyalgia (20); myositis ossificans (2)
Evidence codes: IEA electronic annotation

Associated genes (9):
- hgf.L (hepatocyte growth factor L homeolog): marker via orthology, IEA based on HGF (Hsa)
- hgf.S (hepatocyte growth factor S homeolog): marker via orthology, IEA based on HGF (Hsa)
- il18.L (interleukin 18 gene 1 L homeolog): marker via orthology, IEA based on IL18 (Hsa)
- il18.S (interleukin 18 gene 1 S homeolog): marker via orthology, IEA based on IL18 (Hsa)
- ptpn22.L (protein tyrosine phosphatase non-receptor type 22 L homeolog): implicated via orthology, IEA based on PTPN22 (Hsa)
- srsf1.L (serine/arginine-rich splicing factor 1 L homeolog): marker via orthology, IEA based on SRSF1 (Hsa)
- srsf1.S (serine/arginine-rich splicing factor 1 S homeolog): marker via orthology, IEA based on SRSF1 (Hsa)
- tnf.L (tumor necrosis factor L homeolog): marker via orthology, IEA based on TNF (Hsa)
- tnf.S (tumor necrosis factor S homeolog): marker via orthology, IEA based on TNF (Hsa)

Further genes annotated to more specific terms (69):
pms1.S, fas.S, vdr.S, tlr2.L, egf.L, tubg1.L, dag1.L, cd36.L, cat.L, c3.L, cfb.L, ccr2.L, stat4.L, tnfrsf1a.L, robo1.S, ccr2.S, ifng.L, vcp.S, csnk1a1.L, mmp9.2.S, cd40lg.S, cd36.S, lta.S, vdr.L, c3.S,
ifng.S, dag1.S, tnfrsf1a.S, cfb.S, tlr2.S, myh2.L, gne.L, hnrnpa2b1.L, bmp4.L, comt.S, hnrnpa1.L, tubg1.S, comt.2.S, mmp9.S, otulin.S, sod2.L, sod2.S, app.S, bmp4.S, comt.L, anxa11.L, slit2.S, cd40.S, mmp9.2.L, lta.L,
cd40lg.L, clu.L, tlr9.L, cat.3.L, cat.2.L, gne.S, cd40.L, robo1.L, vcp.L, hnrnpa2b1.S, hnrnpa1.S, anxa11.S, cat.3.S, csnk1a1.S, slit2.L, cat.2.S, mbl2.L, app.L, gstm1.S
